Organism: Homo sapiens
Source: Enrichr library Elsevier Pathway Collection
Set type: genes taking part in a curated pathway
Resource: http://www.transgene.ru/disease-pathways/

Genes (17):
ATM, ATR, AURKA, AURKB, AURKC, CBX5, CDK1, CDK2, CHUK, H2AX, HDAC1, KAT2A, RPS6KA3, RPS6KA4, RPS6KA5, STK4, VRK1

Set: Histone Phosphorylation
